Disease: hydroxykynureninuria
Species: Mus musculus
Database: Alliance of Genome Resources disease annotations
Description: An amino acid metabolic disorder characterized by impaired tryptophan metabolism resulting in high urinary excretion of kynurenine, xanthurenic acid and 3-hydroxykynurenine that has material basis in homozygous or compound heterozygous mutation in the KYNU gene on chromosome 2q22.2.
Identifier: DOID:0112257
Synonyms: kynureninase deficiency; KYNURENINASE DEFICIENCY, PARTIAL; xanthurenic aciduria
Parent terms: is a autosomal recessive disease; is a amino acid metabolic disorder
Evidence codes: IEA electronic annotation

Associated genes (1):
- Kynu (kynureninase): implicated via orthology, IEA based on KYNU (Hsa)
